Organism: Mus musculus
Source: ChIP-Atlas target genes
Method: ChIP-seq peaks within 1 kb of the transcription start site, averaged over public experiments; at most 1,000 genes are listed

Genes ranked by mean peak score (9):
- Asmt (acetylserotonin O-methyltransferase)
- Oasl1 (2'-5' oligoadenylate synthetase-like 1)
- Nkx2-5 (NK2 homeobox 5)
- Tbx4 (T-box 4)
- Gja1 (gap junction protein, alpha 1)
- Bmp4 (bone morphogenetic protein 4)
- Isl1 (ISL1 transcription factor, LIM/homeodomain)
- Dlx2 (distal-less homeobox 2)
- Nkx2-3 (NK2 homeobox 3)

Factor: Shox2 (SHOX homeobox 2)
